Organism: Homo sapiens
Source: ChEA3 tissue library, heart
Content: genes co-expressed with the factor in samples of this tissue

Co-expressed genes (300):
BST1, RPL29P19, RP11-115L11.1, RGS4, GLIPR1, CABCOCO1, KCTD4, FAP, ZPLD1, ARSB, CPA4, KDELR3, HTR2A, ROS1, PADI1, GDF6, MYH13, MYO1D, P4HA3, LOX, FST, KRTAP2-3, CD44, RP11-529A4.4, ITGA3,
CARM1LP, CGREF1, RECK, HSF2BP, RPS15AP36, GBA1, SLC39A6, MEGF6, MFSD2A, RP1-186E20.1, PLXNA3, ASPHD1, CNGA3, TOR1B, ADAM12, TNFRSF10D, DPP4, CCL26, PSG5, LIPH, TMED3, CSMD2, LOXL4, DRP2, EVA1A,
TRAV39, DOK1, FAM3C2P, CTAGE1, THY1, AC009238.8, AMIGO2, TSSK5P, CDCP1, AC108463.2, WNK4, AC093162.5, LOXL3, MMP14, PGAM1P7, GALNT5, ANXA5, CAP1, PLOD2, ITGBL1, PCDH10, CCIN, KCTD8, PDCD1LG2, MTX1LP,
HHIPL1, SERPINE2, XG, LIMA1, ULBP2, UCHL1, SPRED3, IFNWP19, LRP12, PAPSS2, SH3BGRL3, TMEM171, GUCY2F, PIEZO1, CEACAMP7, CEACAMP10, AC090094.1, ITGB5, DAP, CELA1, FNDC7, SMYD3, EDIL3, ANO10, DRAM1,
TAF7L, PSG1, OXTR, ACLY, CALU, TRBV12-4, PDIA5, CNIH3, DAW1, ENTPD7, COL1A1, AC009237.16, MFAP5, ATP10D, RP11-49C9.2, ENO1P4, SPARC, ITGB1, LOXL2, CDH11, LRP10, PLXNB3, ATL1, AP1S1, TMED9,
TPBG, DNAI3, ITGA5, RXFP1, GALNT10, PLBD2, SLC2A10, SLC22A14, SEMA4F, TAFA3, C11orf24, RP1-199J3.5, NIBAN2, PLPPR2, RP11-686D22.7, SFRP4, COL1A2, LTBP2, RP11-686D22.3, BCL2L2-PABPN1, DEPDC7, IBSP, PRUNE2, MGARP, MRC2,
EDA2R, ULBP1, RND3, ARF4, LOXL1, AC009237.17, AC009238.7, NFASC, TIMM8AP1, NIPAL3, FMN2, TMEM158, SEC24D, MYDGF, TIMP2, TEKTIP1, ARMC9, PXDN, S100A11, TPST1, SCD, MAN1B1, FN1, RP11-1180F24.1, ADCY7,
TMEM200A, MLC1, SLC35B3, TMPRSS7, QPCTL, APMAP, RAB36, ERGIC1, PSG8, SLC39A11, MTCL3, CDKN2A, ANXA2, RP11-578F21.9, S100A16, RP11-989E6.13, FSTL1, CERCAM, ARHGEF34P, GAS6, THBS1, C6orf58, SEC61A1, SLC20A1, EXT2,
ALDH1L2, SHC3, NDST1, SLC35B2, STIMATE, RP11-163O19.8, MAN2B2, P4HB, NLRP10, PPP1R18, COL4A1, FANK1, SH2D5, ALKAL1, SPANXN3, SPOCK1, CD200R1L, DIPK1A, TM7SF3, KRT79, RP11-927P21.5, GLMP, PIGV, EMP3, APCDD1L,
CAPN2, TNFAIP6, NIPA1, RHOQP1, IL22RA2, ITGA2, CSTA, ACTN1, BZW1P2, BACE2, ISY1-RAB43, CCDC190, EXT1, JHY, IKBIP, SUMF1, ADAM9, AL109927.1, LACC1, CLPTM1L, SPOCD1, PRAF2, EPDR1, GPR150, DNASE2,
HNRNPA1P59, VAX2, COL4A2, CH507-236L23.2, CH507-338C24.2, FKBP10, FGF5, GALNT2, LRRC8E, CTD-2514C3.1, DHCR7, TBC1D2B, TAGLN, ELOVL1, PLK3, ECM1, LDHAP4, ADAMTS14, RAB11FIP5, ZNF815P, MDGA1, RP11-443P15.2, CCDC80, MICAL1, C22orf23,
DUSP14, TNFRSF11B, PLOD1, NAGPA, CAMK2N2, CFAP157, BPGM, GLIS3, RUNX1, COLGALT1, KRTAP1-5, GPX8, PDLIM2, GNG12, RP11-79D8.2, RSPH1, SLC1A7, SPATA9, RRBP1, DNAAF8, PLPP4, PON2, SLC35C1, CLCA2, BCAR3

Transcription factor: ZNF474 (zinc finger protein 474)
